# glutaminyl-tRNAGln biosynthesis via transamidation

Organism: Bos taurus
Source: Gene Ontology annotations
Aspect: biological process
Evidence codes: IBA biological aspect of ancestor; IEA electronic annotation

A tRNA aminoacylation process in which glutaminyl-tRNAGln is formed by a tRNA-dependent two-step pathway. In the first step a non-discriminating glutamyl-tRNAGlx synthetase generates the misacylated L-glutamyl-tRNAGln species, and in the second step it is amidated to the correctly charged L-glutaminyl-tRNAGln by a glutamyl-tRNAGln amidotransferase.

Genes annotated directly (3):
- GATB (glutamyl-tRNA amidotransferase subunit B): involved in, IEA
- GATC (glutamyl-tRNA amidotransferase subunit C): involved in, IBA; IEA
- QRSL1 (glutaminyl-tRNA amidotransferase subunit QRSL1): involved in, IEA; IBA

Identifier: GO:0070681
Parent terms: is a tRNA aminoacylation
